Relations of Homo sapiens MAPKAP1 in curated interaction databases, through Pathway Commons

MAPKAP1 interacts with ABCB1 (IntAct/BioGRID) [PMID 21988832]; AGAP1 (IntAct/BioGRID) [PMID 27173435]; AKT1 (IntAct/DIP/BioGRID) [PMID 16962653, 18566586, 21177249, 24670654, 28264193]; ANKRD34A (IntAct/BioGRID) [PMID 27173435]; AURKA (BioGRID) [PMID 36471438]; AURKB (BioGRID) [PMID 31586073]; B2M (IntAct) [PMID 28169297]; BRCA1 (BioGRID) [PMID 22990118, 31771139]; C9orf72 (IntAct) [PMID 29950492]; CALCOCO2 (BioGRID) [PMID 33545068]; CAMSAP2 (IntAct/BioGRID) [PMID 27173435]; CBY1 (IntAct/BioGRID) [PMID 27173435]; CCNF (BioGRID) [PMID 36114006]; CDC25B (IntAct/BioGRID) [PMID 27173435]; CDC25C (IntAct/BioGRID) [PMID 27173435]; CDC42EP1 (IntAct/BioGRID/HPRD) [PMID 16189514]; CDK16 (IntAct/BioGRID) [PMID 27173435]; CFAP184 (BioGRID) [PMID 33961781]; CGN (IntAct/BioGRID) [PMID 27173435]; CLEC16A (BioGRID) [PMID 36538041]; CTR9 (IntAct/BioGRID) [PMID 26496610]; CUL3 (BioGRID) [PMID 35563538]; CUL4B (BioGRID) [PMID 36471438]; DCLK1 (IntAct/BioGRID) [PMID 27173435]; DENND1A (IntAct/BioGRID) [PMID 27173435].
MAPKAP1 interacts with DENND4C (IntAct/BioGRID) [PMID 27173435]; DNAJC5 (BioGRID) [PMID 33957083]; ECI1 (IntAct/BioGRID) [PMID 21988832]; EGLN3 (IntAct/BioGRID) [PMID 26972000]; EIF4E2 (IntAct/BioGRID) [PMID 27173435]; ESR1 (IntAct/BioGRID) [PMID 31527615]; ESR2 (BioGRID) [PMID 29509190]; FAM110A (IntAct/BioGRID) [PMID 27173435]; FAM110B (IntAct/BioGRID) [PMID 27173435]; FAM53C (IntAct/BioGRID) [PMID 27173435]; GAB2 (IntAct/BioGRID) [PMID 27173435]; GIGYF1 (IntAct/BioGRID) [PMID 27173435]; GIGYF2 (IntAct/BioGRID) [PMID 27173435]; GNB2 (BioGRID) [PMID 37689310]; HDAC4 (IntAct/BioGRID) [PMID 27173435]; HRAS (BioGRID) [PMID 30639242]; INPP5E (IntAct/BioGRID) [PMID 27173435]; INS (BioGRID) [PMID 32457219]; JAK3 (IntAct/BioGRID) [PMID 32707033]; KCNE3 (BioGRID) [PMID 33961781]; KCTD3 (IntAct/BioGRID) [PMID 27173435]; KIF13B (IntAct/BioGRID) [PMID 27173435]; KIF1C (IntAct/BioGRID) [PMID 27173435]; KRAS (BioGRID) [PMID 30639242, 34079125]; KSR1 (IntAct/BioGRID) [PMID 27173435].
MAPKAP1 interacts with LIMA1 (IntAct/BioGRID) [PMID 27173435]; LPIN3 (IntAct/BioGRID) [PMID 27173435]; LRFN1 (IntAct/BioGRID) [PMID 27173435]; MAGI1 (IntAct/BioGRID) [PMID 27173435]; MAP3K21 (IntAct/BioGRID) [PMID 27173435]; MAPK6 (BioGRID) [PMID 26972000]; MAPK8 (BioGRID) [PMID 15722200]; MAST3 (IntAct/BioGRID) [PMID 27173435]; MCAM (BioGRID) [PMID 31665642]; MELK (IntAct/BioGRID) [PMID 27173435]; MLST8 (IntAct/BioGRID) [PMID 17461779, 28489822, 29567957]; MTOR (IntAct/BioGRID) [PMID 16962653, 17043309, 17277771, 17461779, 18030348, 18505677 and 15 more]; MYC (IntAct) [PMID 17314511]; NADK (IntAct/BioGRID) [PMID 27173435]; NAV1 (IntAct/BioGRID) [PMID 27173435]; NBN (BioGRID) [PMID 23762398]; NF1 (IntAct/BioGRID) [PMID 27173435]; NRAS (BioGRID) [PMID 30639242]; PHLDB2 (IntAct/BioGRID) [PMID 27173435]; PINK1 (BioGRID) [PMID 21177249]; PLEKHA7 (IntAct/BioGRID) [PMID 27173435]; PLEKHM1 (IntAct/BioGRID) [PMID 33452816]; PLK1 (IntAct/BioGRID) [PMID 32707033]; PPM1H (IntAct/BioGRID) [PMID 27173435]; PRKCA (BioGRID) [PMID 18566587, 28264193].
MAPKAP1 interacts with PRKCE (IntAct) [PMID 28934384]; PRKDC (IntAct) [PMID 24365180]; PRR5 (IntAct/BioGRID) [PMID 17461779]; PRR5L (IntAct/BioGRID) [PMID 17461779, 18030348]; RAB3IP (IntAct/BioGRID) [PMID 27173435]; RACK1 (IntAct) [PMID 21376236]; RASAL2 (IntAct/BioGRID) [PMID 27173435]; RHOD (BioGRID) [PMID 31871319]; RHOF (BioGRID) [PMID 31871319]; RHOG (BioGRID) [PMID 31871319]; RHOH (BioGRID) [PMID 31871319]; RHOJ (BioGRID) [PMID 31871319]; RHOQ (BioGRID) [PMID 31871319]; RHOU (BioGRID) [PMID 31871319]; RHOV (BioGRID) [PMID 31871319]; RICTOR (IntAct/BioGRID) [PMID 16962653, 17043309, 17461779, 18030348, 18505677, 18566586 and 15 more]; RIPK4 (IntAct/BioGRID) [PMID 26972000]; RPL23 (BioGRID) [PMID 21045808]; RPL23A (IntAct) [PMID 21045808]; RPL26 (IntAct) [PMID 21376236]; RPL7 (IntAct) [PMID 21376236]; RPS16 (IntAct) [PMID 21376236]; RPS6 (IntAct/BioGRID) [PMID 21045808]; RPS6KB1 (BioGRID) [PMID 17043309]; RPS9 (IntAct) [PMID 17461779].
MAPKAP1 interacts with RPTOR (IntAct) [PMID 21045808]; RTKN (IntAct/BioGRID) [PMID 27173435]; SFN (IntAct/BioGRID) [PMID 15778465]; SGK1 (BioGRID) [PMID 28264193]; SH3PXD2A (IntAct/BioGRID) [PMID 27173435]; SH3RF3 (IntAct/BioGRID) [PMID 27173435]; SIPA1L1 (IntAct/BioGRID) [PMID 27173435]; SNX27 (BioGRID) [PMID 34315543]; SRGAP2 (IntAct/BioGRID) [PMID 27173435]; SRSF12 (IntAct/BioGRID) [PMID 27173435]; STK38 (IntAct/BioGRID) [PMID 19875983]; SYDE1 (IntAct/BioGRID) [PMID 27173435]; TBC1D25 (IntAct/BioGRID) [PMID 27173435]; TESK2 (IntAct/BioGRID) [PMID 27173435]; TIAM1 (IntAct/BioGRID) [PMID 27173435]; TRIM52 (BioGRID) [PMID 33961781]; TSSK6 (IntAct/BioGRID) [PMID 32707033]; USP21 (IntAct/BioGRID) [PMID 27173435]; WDR5 (IntAct/BioGRID) [PMID 27705803, 33472061]; XPO1 (BioGRID) [PMID 26673895]; YWHAB (IntAct/BioGRID) [PMID 28514442, 33961781, 35271311, 36931259]; YWHAE (IntAct/BioGRID) [PMID 36931259]; YWHAG (IntAct/BioGRID/HPRD) [PMID 15324660, 17353931, 28514442, 33961781, 35271311, 36931259]; YWHAH (IntAct/BioGRID) [PMID 28514442, 33961781, 36931259]; YWHAQ (IntAct/BioGRID) [PMID 36931259].
MAPKAP1 interacts with YWHAZ (IntAct/BioGRID) [PMID 35271311, 36931259]; ZBTB21 (IntAct/BioGRID) [PMID 27173435]; ZNF638 (IntAct/BioGRID) [PMID 27173435]; ZRANB1 (BioGRID) [PMID 35944360].
MAPKAP1 is in a complex with MLST8 (IntAct/CORUM) [PMID 14681455, 15268862, 17043309, 17461779, 19143635, 22500797 and 2 more]; MTOR (IntAct/CORUM) [PMID 14681455, 15268862, 17043309, 17461779, 19143635, 22500797 and 2 more]; PRR5 (IntAct) [PMID 14681455, 15268862, 17461779, 22500797, 29424687, 29567957]; RICTOR (IntAct/CORUM) [PMID 14681455, 15268862, 17043309, 17461779, 19143635, 22500797 and 2 more].